# statin pharmacokinetics pathway

Organism: Homo sapiens
Source: Rat Genome Database Pathway Ontology annotations
Evidence codes: IDA direct assay; TAS traceable author statement

The pathway of processing - absorption, distribution, metabolism or elimination - of statin. Statins are a class of drugs used to lower cholesterol. They act as inhibitors of HMG-CoA reductase, the enzyme that catalyzes an early rate-limiting step in cholesterol biosynthesis. Genetic variations can result in changes in the availability of the drug.

Genes annotated directly (13):
- ABCB1 (ATP binding cassette subfamily B member 1): TAS PMID:17353665
- ABCB11 (ATP binding cassette subfamily B member 11): IDA PMID:15901796; TAS PMID:17353665
- ABCC2 (ATP binding cassette subfamily C member 2): TAS PMID:17353665
- ABCG2 (ATP binding cassette subfamily G member 2 (JR blood group)): TAS PMID:17353665
- CYP2C8 (cytochrome P450 family 2 subfamily C member 8): TAS PMID:17353665
- CYP2C9 (cytochrome P450 family 2 subfamily C member 9): TAS PMID:17353665
- CYP2D6 (cytochrome P450 family 2 subfamily D member 6 (gene/pseudogene)): TAS PMID:17353665
- CYP3A4 (cytochrome P450 family 3 subfamily A member 4): TAS PMID:17353665
- SLCO1B1 (solute carrier organic anion transporter family member 1B1): TAS PMID:17353665
- SLCO1B3 (solute carrier organic anion transporter family member 1B3): TAS PMID:17353665
- SLCO2B1 (solute carrier organic anion transporter family member 2B1): TAS PMID:17353665
- UGT1A1 (UDP glucuronosyltransferase family 1 member A1): TAS PMID:17353665
- UGT1A3 (UDP glucuronosyltransferase family 1 member A3): TAS PMID:17353665

Identifier: PW:0000729
Parent terms: is a statin drug pathway
